# Myo9a

Organism: Mus musculus
Source: miEAA, miRTarBase mature

microRNAs (7):
mmu-miR-215-5p, mmu-miR-1902, mmu-miR-340-5p, mmu-miR-192-5p, mmu-miR-362-5p, mmu-miR-7b-5p, mmu-miR-1839-3p
